microRNA set: NONHSAG009749
Species: Homo sapiens
Database: miEAA, NPInter mature

microRNAs (13):
- hsa-miR-330-3p
- hsa-miR-367-3p
- hsa-miR-370-3p
- hsa-miR-455-3p
- hsa-miR-501-3p
- hsa-miR-502-5p
- hsa-miR-532-3p
- hsa-miR-542-3p
- hsa-miR-6835-3p
- hsa-miR-6884-5p
- hsa-miR-7-2-3p
- hsa-miR-92a-1-5p
- hsa-miR-92b-3p
